ZBTB22 (zinc finger and BTB domain containing 22)
Homo sapiens, ChEA3 tissue library, upper GI

Content: genes co-expressed with the factor in samples of this tissue

Co-expressed genes (300):
RP11-715I4.1, ZNF602P, HMGN1P15, LINC01556, TKTL1, RP11-119H12.4, LPA, TERF1P1, PRSS48, RP11-713H12.1, TBX22, ENO1P1, MOGAT1, P2RY10, RP11-1060J15.3, RP11-6J24.3, CCDC15, EEF1B2P8, RANP4, RPL7AP28, INTS4, RP11-463D19.2, RP11-433A19.2, ASTE1, RPL7P38,
MTCYBP12, SPOUT1, RP11-874G11.1, GALNT12, ANKRD2, CFAP53P1, NPIPB7, RP11-312A15.3, RP11-352E6.2, VPS35, RP11-925D8.1, OR2A7, ZNF343, AC017079.4, SLC66A2, TFIP11, RPL18P10, RP11-621K7.1, ABHD17A, CYB5D1, IL17RC, SLC38A5, BHLHE22, IRF4, DDIAS,
POU5F1P5, RP11-396M11.1, AC021016.7, DRD2, PF4V1, TPM3P4, RP11-15H20.2, AC007899.3, CTA-268H5.9, RPL36P16, NOA1, KDM4A, EXOC3L1, LSM14B, AC019050.1, RAVER1, ADAM11, WFS1, UPF1, ACAD11, RPL39P18, PCDHB7, NRBP2, SHC1P2, TMEM268,
TCEA1P4, RP11-271K11.5, SLC35G6, VPS16, ZDHHC3, RNF144A, ZNF702P, PRAMEF1, BTC, NAA11, OPN5, HPDL, CEACAMP3, CLEC4A, AC113404.1, HSPA8P16, OR4K11P, TPTE2P3, RPL17P19, BCL2L2-PABPN1, SNPH, GYS1, SPDEF, RAD54B, VSTM2A,
RPS7P4, SLC22A5, RAET1K, MAST2, HMOX2, ENTPD8, XK, RP4-758J24.4, ZSCAN23, TSPYL6, FAM53B, ABC7-42418200C9.1, CLN8, DRC9, CENPP, G6PC1, RP11-249L12.1, SH3BP5L, CHAC2, ARAP3, SLC4A11, RP1-34B20.4, ELAPOR2, HFM1, TMX4,
RGS17P1, SACK1E, SAMD14, CCDC97, XPNPEP2, CR392000.1, ASMT, RPS12P24, HYAL2, RPL26P3, USP22, TOE1, AC093162.5, AP1B1P1, RPL18AP2, RP11-386I23.1, TMEM81, HSF4, PSMC1P5, EDAR, AC009237.11, INSL4, LSM12P1, CTSA, H2AZP4,
SLC52A2, AL031664.1, RP11-177C12.4, KARS1P1, RPL15P21, RP3-476K8.4, NOC2LP1, FAM86B2, AC005229.7, MARCHF4, SPEN, SPTBN4, PEX5L, CUEDC2, DLX6, LDHBP2, SNRPCP11, RPL5P35, RC3H2, RP11-158N24.1, FEZ2, PLA2G4A, RPL26P34, CTD-2182N23.1, RP11-475E11.9,
KB-1907C4.2, AC023283.1, ATP5MC2P3, BCLAF1P2, S1PR5, CTD-2108O9.4, CYP4F30P, SNRPCP10, PNMT, PPIAP23, DYNC2H1, TUBB3P1, RPS15AP40, FABP5P11, URAHP, ZNF35, FAM50A, RP11-445N18.3, RBBP8, MTX3, PTPRA, CDK10, TPP1, OR7E21P, PIGO,
POU2AF2, TRAF4, TM4SF5, AKNA, RP1-308E4.1, TMEM63B, OR7E5P, D2HGDH, NTAN1P2, SLC35E2A, CCDC33, LYSMD1, SESTD1, LSMEM1, ZNF143, NKAIN2, SLC29A3, OR7E55P, SPCS2P1, NOX1, CTD-2248H3.1, PLOD3, SLC18A3, AF186192.5, C10orf95,
CES1, RP11-298C3.2, RP1-140J1.4, WDR86, BICDL2, LINGO3, COPG1, NXF4, MYO1H, RPA1, STAU1, TSNARE1, CEBPG, CAMSAP2, DYRK4, FAM182B, NSUN3, GLCE, CTD-3214H19.12, ANKRD19P, GALNT18, ZNF735, GALNT9, DGKQ, KDM4B,
OFD1P6Y, RMDN2, RPS27AP1, IPO13, WDR45, PFKL, HPRT1, FBXW5, CFAP91, ZNF324B, DRP2, TPTE2P2, SMOC1, GNA11, OLA1P3, NFYAP1, PURB, CRELD2, FOLR1, CASD1, NPM1P36, GAK, ARL16, PPP1R42, RPL17P50,
UTP18, BCL9L, DNAAF19, PCDHB3, GAGE12E, RASGEF1A, SEPTIN7P9, HSPE1P10, TRIM8, C1orf159, SMG5, P4HTM, NPIPA3, CPNE1, RIMS4, PSENEN, SEPTIN7P6, EFL1, OR4F13P, ADRA2A, LPAR5, FAM81A, RPL23AP8, THPO, AC017080.1
